microRNA set: AACGCCA
Species: Gallus gallus
Database: miEAA, miRBase Seed family mature

microRNAs (1):
- gga-miR-1666
